SBNO2 (Homo sapiens): relations recorded in curated interaction databases

SBNO2 interacts with HNRNPL (BioGRID) [PMID 28611215]; KIF14 (BioGRID) [PMID 31586073]; MYC (IntAct) [PMID 21150319]; RIGI (BioGRID) [PMID 32513696]; TCEAL1 (BioGRID) [PMID 33961781]; TOP3B (BioGRID) [PMID 35748872]; TRIM25 (BioGRID) [PMID 29117863].